Gene list: Goldberg-Shprintzen megacolon syndrome
Species: Homo sapiens
Database: Enrichr library Rare Diseases AutoRIF ARCHS4 Predictions
Set type: genes associated with a disease
Resource: https://amp.pharm.mssm.edu/geneshot/

Genes (200):
TRIM59, NCAPG2, RUMY1, TOP2A, ATCAY, RAD51AP1, AURKA, XPO1, KIF3C, TROAP, KIF18A, CCNF, CKS2, DLGAP5, ATP1A3, BLM, ARHGAP11A, DEPDC1B, NUP155, WDHD1, RAN, NASP, CAMKV, CBX1, GTSE1,
CLSPN, SMC4, RAB6B, BRSK2, MAPK8IP1, HMGB2, DNM1, CENPE, BRCA2, MAPT, MYH10, SMC3, PAICS, EXO1, RIMS3, BUB3, MAST1, ADD2, CDK1, ARL6IP1, UNC13A, SKA3, B3GAT1, PLK4, CSE1L,
SGO2, KCNQ2, CDCA2, NRXN2, SYP, SCAMP5, KNSTRN, KIF20A, CENPN, PLK1, NCAPH, CCNB2, TMPO, SACK1D, HMMR, SKA2, SPDL1, RUMY3, CDC25C, MKI67, DIAPH3, ATAD5, UBE2C, SPC24, RFC3,
KIF1B, KIF5C, KIF2C, FAM131B, CACNG7, STOX2, KIF4A, BUB1B, SEPTIN3, XRCC5, CKS1B, CKAP5, CEP55, TMEM151B, KIF23, CDKN3, RAD21, SHCBP1, NCAPG, PSIP1, PRC1, PBK, RRM1, SV2A, CCNA2,
RACGAP1, TTK, MELK, KIF11, KPNA2, TUBB, NEIL3, BRCA1, PARPBP, GAP43, SRSF3, VRK1, G2E3, GNAO1, CADM3, NDC80, FANCI, EZH2, BUB1, CKAP2L, GAS2L3, TPX2, CIT, H2AZ1, HNRNPA2B1,
MSH2, CDC20, NCAM1, MCM10, RRM2, HNRNPR, ASPM, MAPK8IP2, ECT2, KNTC1, CKAP2, ADGRL1, KIF20B, RUMY2, UBE2T, AURKB, BSN, KIF5A, DPYSL5, IQGAP3, HMGB3, SPAG5, CBX5, ESPL1, APLP1,
NEK2, SGO1, DEPDC1, PIMREG, BIRC5, YWHAE, CDCA8, PDZD4, SMC2, MAD2L1, CDCA3, RUMY4, KIF14, SNAP91, RP3-403A15.5, CCNB1, MAP2, FBXO5, STMN1, CENPF, BRSK1, NSD2, NUSAP1, NSG2, SYT1,
ESCO2, KIF15, ANLN, NUF2, CLIP3, FANCD2, TUBA1B, NCAPD2, CELF3, HJURP, ERCC6L, KIF22, PSRC1, C18orf54, BORA, NDC1, HMGB1, STXBP1, SLC8A2, SKA1, POLA1, CIP2A, NUCKS1, STIL, AGAP1
